Organism: Dictyostelium discoideum
Source: Gene Ontology annotations
Aspect: biological process
Evidence codes: IBA biological aspect of ancestor; IEA electronic annotation

Genes annotated directly (3):
- gpt1 (hypothetical protein): involved in, IEA
- psenA (peptidase A22 family protein): involved in, IBA
- psenB (peptidase A22 family protein): involved in, IBA

GO term: Notch signaling pathway
The series of molecular signals initiated by an extracellular ligand binding to the receptor Notch on the surface of a target cell, and ending with the regulation of a downstream cellular process, e.g. transcription.
Identifier: GO:0007219
Synonyms: N signaling pathway; N signalling pathway; Notch receptor signaling pathway; Notch receptor signalling pathway; Notch signalling pathway; Notch-receptor signaling pathway
Parent terms: is a cell surface receptor signaling pathway
